Organism: Pseudomonas aeruginosa PAO1
Source: Gene Ontology annotations
Aspect: molecular function
Evidence codes: IBA biological aspect of ancestor

Genes annotated directly (1):
- mutY (A/G-specific adenine glycosylase): enables, IBA

GO term: adenine/guanine mispair binding
Binding to a double-stranded DNA region containing an A/G mispair.
Identifier: GO:0035485
Synonyms: A/G mispair binding; guanine-adenine mispair binding
Parent terms: is a mismatched DNA binding
